Organism: Homo sapiens
Source: Enrichr library Enrichr Submissions TF-Gene Coocurrence
Set type: genes that most often occur with a transcription factor in gene lists submitted by users
Resource: http://amp.pharm.mssm.edu/Enrichr

Genes (299):
AAK1 ABCA1 ABHD2 ABL2 ABLIM1 ABR ACTN1 ADAM19 ADD3 AFF1 AGO2 AHNAK AKAP12 AKAP13 ANKRD11 ANXA2 ARHGEF12 ARHGEF2 ARID1A ARID5B ARL4C ASAP1 ASAP2 ATP2B4 ATXN1
AURKB BCAR3 BCL3 BCL6 BCL9L BHLHE40 BMPR2 BTG2 CAPN2 CAV1 CBLB CCND1 CCND2 CD44 CDC42EP3 CDK6 CDKN1A CELSR1 CEMIP2 CFLAR CITED2 CLIC4 CMIP COL5A1 CORO1C
CPEB4 CREB3L2 CRIM1 CTDSP2 CTSB CUX1 DDIT4 DDR2 DHX8 DLC1 DNPEP DOCK4 DPYSL2 DST DUSP1 DUSP4 DUSP5 DUSP6 ECE1 EFNA2 EGFR EGR1 EHD1 ELK3 EMP1
ENC1 EPAS1 EPHA2 ERRFI1 ETS1 EXT1 F2R FAM53B FANCA FASN FAT1 FBXO32 FLNA FLNB FN1 FNBP1 FNDC3B FOS FOSL2 FOXK1 FOXO3 FOXP1 FRMD4A FSCN1 FURIN
FYN GADD45B GAS7 GDF15 GSE1 GSN HECA HEG1 HHAT HIP1 HIPK2 HIVEP2 HOOK1 HOOK2 HOOK3 HSPG2 ID2 ID3 IER3 IGF1R IGF2R IL6ST INSIG1 IQSEC1 IRS2
ITGA3 ITGA5 ITGA6 ITGB1 ITM2C JARID2 JUN JUNB KDM6B KIF1B KLF13 KLF3 KLF4 KLF6 KLF7 KLF9 LAMC1 LDLR LHFPL2 LIMA1 LMNA LPIN1 LPP LRIG1 LRP1
LRRFIP1 MACF1 MAP4K4 MAST4 MBNL1 MED13L MEF2D MELTF MICAL2 MIDEAS MLF2 MLXIP MPRIP MRTFA MT2A MTSS1 MYC MYH9 MYO10 MYOF NAV1 NAV2 NCOA3 NCOR2 NDRG1
NDST1 NEDD4L NEDD9 NFAT5 NFIC NFKBIA NIBAN1 NOTCH1 NOTCH2 NRIP1 NRP1 NRP2 NT5E NUAK1 PCDHB16 PDE4B PDE4D PDLIM7 PDPK1 PFKFB3 PHLDA1 PIK3R1 PIM1 PITRM1 PKN1
PLAUR PLEC PLPP3 PLXNA1 PLXND1 PMAIP1 PMEPA1 POLR1G PPFIBP1 PREX1 PRG2 PRKCSH PRNP PTP4A3 PTPN14 PTPRE PTPRJ PXDN RAPGEF1 RARA RASA3 RERE RHOB RNF213 RREB1
RUNX1 SAMD4A SASH1 SERPINB8 SERPINE1 SERPINH1 SGK1 SH2B3 SH3PXD2A SIRPA SLC2A1 SLC2A3 SLC38A2 SLC6A6 SLC7A11 SLC7A5 SLFN5 SMAD3 SMAD7 SMIM29 SOCS3 SORL1 SPARC SPATA13 SPEN
SPRED2 SPTBN1 SRCAP SSH2 ST3GAL1 STK10 SULF2 SVIL SYNE2 SYNPO TACC1 TCF4 TCF7L2 TEAD1 TGFBI TGFBR2 TGFBR3 TGM2 THBS1 TIMP2 TINAGL1 TNFAIP3 TNRC18 TNS1 TNS3
TPM1 TRAF3 TRAM2 TRIB1 TRIB2 TRIM8 TRIO TTYH3 TXNIP UGCG UTRN VEGFA VIM WASF2 WNK1 WWTR1 XYLT1 ZBTB20 ZEB2 ZFHX3 ZFP36L1 ZFP36L2 ZMIZ1 ZMYND8

Gene set: SSH1
